GO term: fungal-type cell wall biogenesis
Species: Candida albicans SC5314
Database: Gene Ontology annotations
Description: A cellular process that results in the biosynthesis of constituent macromolecules, assembly, and arrangement of constituent parts of a fungal-type cell wall. The fungal-type cell wall contains beta-glucan and may contain chitin.
Identifier: GO:0009272
Parent terms: is a cell wall biogenesis; is a fungal-type cell wall organization or biogenesis
Child terms with annotated genes: fungal-type cell wall polysaccharide biosynthetic process (22); ascospore wall biogenesis (2); fungal-type cell wall beta-glucan metabolic process (16); fungal-type cell wall assembly (7)
Aspect: biological process
Evidence codes: IBA biological aspect of ancestor; IDA direct assay; IEA electronic annotation; IEP expression pattern; IGI genetic interaction; IMP mutant phenotype; ISS sequence or structural similarity; NAS non-traceable author statement

Genes annotated directly (41):
- BEM2 (Bem2p): acts upstream of or within, IGI with CGD:CAL0000177908 PMID:39688394
- BIG1 (Big1p): acts upstream of or within, IGI with SGD:S000001143 PMID:16552067; ISS PMID:16552067
- BST1: acts upstream of or within, IMP PMID:27708385
- CAALFM_C103750WA (uncharacterized protein): acts upstream of or within, IMP PMID:38786671
- CCR4 (CCR4-NOT core exoribonuclease subunit): acts upstream of or within, IMP PMID:21299651
- CDA2 (chitin deacetylase): acts upstream of or within, IMP PMID:41091825
- CEK1 (mitogen-activated serine/threonine-protein kinase): acts upstream of or within, IMP PMID:19563901
- CHK1 (Chk1p): acts upstream of or within, IMP PMID:19563901
- CWH8 (Cwh8p): acts upstream of or within, IMP PMID:40919816
- DCW1 (putative mannan endo-1,6-alpha-mannosidase): acts upstream of or within, IMP PMID:39194851 | involved in, IBA
- DFG5 (putative mannan endo-1,6-alpha-mannosidase): acts upstream of or within, IMP PMID:39194851 | involved in, IBA
- DPM1 (dolichyl-phosphate beta-D-mannosyltransferase): acts upstream of or within, IMP PMID:26299246
- DPM2 (Dpm2p): acts upstream of or within, IMP PMID:26299246
- DPM3 (Dpm3p): acts upstream of or within, IMP PMID:26299246
- FLC1 (putative flavin adenine dinucleotide transporter): involved in, IBA
- FLC2 (flavin adenine dinucleotide transporter): involved in, IBA
- FLC3 (Flc3p): involved in, IBA
- GAL10 (bifunctional UDP-glucose 4-epimerase/aldose 1-epimerase): acts upstream of or within, IMP PMID:17178245
- GAL102 (Gal102p): acts upstream of or within, IMP PMID:22114559
- GDA1 (guanosine diphosphatase): acts upstream of or within, IMP PMID:12455990
- GOA1 (Goa1p): acts upstream of or within, IMP PMID:26809064
- HOS1 (histone deacetylase): acts upstream of or within, IEP PMID:40112660; IMP PMID:40112660
- HXK1 (hexokinase 1): acts upstream of or within, IMP PMID:39925016
- MNN45: acts upstream of or within, NAS PMID:14555484
- OPY2 (Opy2p): acts upstream of or within, IMP PMID:23149115
- PEP12 (SNAP receptor): acts upstream of or within, IMP PMID:20023068
- PGA59 (Pga59p): acts upstream of or within, IDA PMID:36697414
- PIR1 (beta-1,3-glucan linked protein): acts upstream of or within, IMP PMID:40795215
- PKC1 (protein kinase C): acts upstream of or within, IEA
- PMI1 (mannose-6-phosphate isomerase): acts upstream of or within, ISS PMID:8612079
- POP2 (CCR4-NOT core DEDD family RNase subunit): acts upstream of or within, IMP PMID:21299651
- ROM2 (Rho family guanine nucleotide exchange factor): acts upstream of or within, IEA
- SAC1 (phosphatidylinositol-3-phosphatase): acts upstream of or within, IMP PMID:25575432
- SDD3: acts upstream of or within, IMP PMID:39688394
- SLA1 (cytoskeletal protein-binding protein): acts upstream of or within, IMP PMID:39464835
- SMP3 (glycosylphosphatidylinositol-alpha 1,2 mannosyltransferase): acts upstream of or within, IMP PMID:15470093
- SOK1 (Sok1p): acts upstream of or within, IMP PMID:41294332
- SSU81 (osmosensor): acts upstream of or within, IMP PMID:19563901
- TCA17: acts upstream of or within, IMP PMID:37222596
- ZCF21 (Zcf21p): acts upstream of or within, IMP PMID:26700268
- ZCF31 (Zcf31p): acts upstream of or within, IMP PMID:40118513; IEP PMID:40118513

Further genes annotated to more specific terms (35):
PHR1, BMT3, PGA4, HHT21, CAALFM_C114060WA, GSC1, MNN47, MDM12, SMI1B, MNN42, XOG1, PGA5, MNN43, ROT2, MNN41, GPA2, GSL1, PHR3, TPK2, ENG1, CAG1, CWH41, MNS1, MDM34, PHR2,
GSL2, BMT1, KRE6, MMM1, SMI1, TPK1, HHF1, MNN46, MNN44, MDM10
